Organism: Mus musculus
Source: Gene Ontology annotations
Aspect: biological process
Evidence codes: IEA electronic annotation; IEP expression pattern; IMP mutant phenotype

Genes annotated directly (10):
- Shh (sonic hedgehog signaling molecule): involved in, IEA
- Pax2 (paired box 2): involved in, IMP PMID:10980123
- Aqp2 (aquaporin 2): involved in, IEP PMID:18618131
- Wnt7b (WNT family member 7B): acts upstream of or within, IMP (results in development of collecting duct) PMID:19060336
- Akr1b1 (aldo-keto reductase family 1 member B): acts upstream of or within, IMP PMID:16449351
- Ptch1 (patched 1): involved in, IEA
- Calb1 (calbindin 1): involved in, IEP PMID:18618131
- Pkd1 (polycystin 1, transient receptor potential channel interacting): involved in, IEA
- Pax8 (paired box 8): involved in, IMP PMID:17314325
- Dlg5 (discs large MAGUK scaffold protein 5): acts upstream of or within, IMP PMID:17765678

GO term: metanephric collecting duct development
The process whose specific outcome is the progression of a collecting duct in the metanephros over time, from its formation to the mature structure. The collecting duct responds to vasopressin and aldosterone to regulate water, electrolyte and acid-base balance. The collecting duct is the final common path through which urine flows before entering the ureter and then emptying into the bladder.
Identifier: GO:0072205
Parent terms: is a collecting duct development; part of metanephros development
